# ligase activity, forming phosphoric ester bonds

Organism: Sus scrofa
Source: Gene Ontology annotations
Aspect: molecular function
Evidence codes: IEA electronic annotation

Catalysis of the joining of two molecules, or two groups within a single molecule, via a phosphoric ester bond, with the concomitant hydrolysis of the diphosphate bond in ATP or a similar triphosphate.

Genes annotated directly (1):
- RTCB (RNA 2',3'-cyclic phosphate and 5'-OH ligase): enables, IEA

Further genes annotated to more specific terms (8):
- RLIG1 (RNA 5'-phosphate and 3'-OH ligase 1)
- LIG4 (DNA ligase 4)
- LIG1 (DNA ligase 1)
- AARS1 (alanyl-tRNA synthetase 1)
- TSLIG1 (tRNA splicing ligase complex subunit 1)
- AARS2 (alanyl-tRNA synthetase 2, mitochondrial)
- LIG3 (DNA ligase 3)
- RTCA (RNA 3'-terminal phosphate cyclase)

Identifier: GO:0016886
Parent terms: is a ligase activity
Child terms with annotated genes: DNA ligase activity (3); RNA-3'-phosphate cyclase activity (1); RNA ligase activity (3); peptide lactyltransferase (ATP-dependent) activity (2)
